Organism: Mus musculus
Source: Gene Ontology annotations
Aspect: biological process
Evidence codes: IBA biological aspect of ancestor; IDA direct assay; IEA electronic annotation; IEP expression pattern; IGI genetic interaction; IMP mutant phenotype; ISO sequence orthology; ISS sequence or structural similarity; NAS non-traceable author statement; TAS traceable author statement

Genes annotated directly (143):
- Abl1 (Abl proto-oncogene 1, non-receptor tyrosine kinase): acts upstream of or within, IMP PMID:19805123 | involved in, ISO; IEA
- Aifm1 (apoptosis-inducing factor, mitochondrion-associated 1): involved in, TAS PMID:18309324; ISS; ISO
- Aifm2 (apoptosis-inducing factor, mitochondrion-associated 2): involved in, ISS; IBA; IEA; ISO
- Aldh1a1 (aldehyde dehydrogenase family 1, subfamily A1): acts upstream of or within, IGI with Aldh1a3 (occurs in perioptic mesenchyme; positively regulates apoptotic process) PMID:16207763; IGI with Aldh1a3 (occurs in perioptic mesenchyme; positively regulates apoptotic process) PMID:16611695
- Aldh1a2 (aldehyde dehydrogenase family 1, subfamily A2): acts upstream of or within, IMP (occurs in foot) PMID:20034106
- Aldh1a3 (aldehyde dehydrogenase family 1, subfamily A3): acts upstream of or within, IGI with Aldh1a1 (occurs in perioptic mesenchyme; positively regulates apoptotic process) PMID:16207763; IMP (occurs in perioptic mesenchyme; positively regulates apoptotic process) PMID:16207763; IGI with Aldh1a1 (occurs in perioptic mesenchyme; positively regulates apoptotic process) PMID:16611695
- Ano6 (anoctamin 6): involved in, IMP (occurs in macrophage) PMID:25651887
- Apbb2 (amyloid beta precursor protein binding family B member 2): acts upstream of or within, IDA PMID:15629131
- Apc (APC, WNT signaling pathway regulator): acts upstream of or within, IMP (positively regulates apoptotic process) PMID:17227893; ISO
- App (amyloid beta precursor protein): acts upstream of, ISO | involved in, ISO
- B4galt1 (UDP-Gal:betaGlcNAc beta 1,4- galactosyltransferase, polypeptide 1): acts upstream of or within, IMP (occurs in mammary gland alveolus) PMID:15282149
- Bad (BCL2-associated agonist of cell death): acts upstream of or within, ISO PMID:12727206 | involved in, IDA PMID:21095239; IDA PMID:21716255; IBA; ISO; 1 more
- Bak1 (BCL2-antagonist/killer 1): acts upstream of or within, IMP (occurs in stomach epithelium) PMID:17068116 | involved in, IMP PMID:26949185; IBA; IEA; ISO
- Bax (BCL2-associated X protein): acts upstream of or within, IMP (occurs in embryo) PMID:10995754; IMP (positively regulates apoptotic process) PMID:11146002; IMP PMID:11906913; IMP (occurs in crypt of lieberkuhn; positively regulates apoptotic process) PMID:15578100; 9 more | involved in, IMP PMID:26949185; IDA PMID:16735463; IEA; ISO
- Bbc3 (BCL2 binding component 3): acts upstream of or within, IMP (positively regulates apoptotic process) PMID:14500851; IMP (positively regulates apoptotic process) PMID:16832056 | involved in, IEA
- Bcl10 (B cell leukemia/lymphoma 10): acts upstream of or within, ISO PMID:9989495 | involved in, ISO; IEA
- Bcl2l1 (BCL2-like 1): involved in, IBA; ISO | acts upstream of or within, IDA PMID:8798158
- Bcl2l10 (Bcl2-like 10): acts upstream of or within, IDA PMID:9829980 | involved in, IBA
- Bcl2l11 (BCL2 like 11): acts upstream of or within, IMP (positively regulates apoptotic process) PMID:16270031; IGI with Bcl3 (positively regulates apoptotic process) PMID:16832056; IMP (positively regulates apoptotic process) PMID:16832056; IMP (occurs in mammary gland) PMID:17276340 | involved in, IBA; ISO; IEA
- Bid (BH3 interacting domain death agonist): acts upstream of or within, IDA PMID:8918887 | involved in, IEA; ISO
- Bmf (BCL2 modifying factor): involved in, IBA; ISO | acts upstream of or within, IDA PMID:23629966
- Bmp2 (bone morphogenetic protein 2): acts upstream of or within, ISO PMID:9187146
- Bmp4 (bone morphogenetic protein 4): acts upstream of or within, ISO PMID:9187146
- Bmp7 (bone morphogenetic protein 7): acts upstream of or within, IMP (occurs in optic cup) PMID:16854970
- Bnip3 (BCL2/adenovirus E1B interacting protein 3): involved in, IEA; ISS; IBA; ISO
- Bnip3l (BCL2/adenovirus E1B interacting protein 3-like): acts upstream of or within, IDA PMID:9867803 | involved in, IEA; ISS; IBA; ISO
- Bok (BCL2-related ovarian killer): involved in, IBA; ISO; IEA
- Camk1d (calcium/calmodulin-dependent protein kinase ID): acts upstream of or within, IDA PMID:14980499
- Casp1 (caspase 1): involved in, IBA; ISO
- Casp2 (caspase 2): acts upstream of or within, ISO PMID:8087842 | involved in, NAS PMID:15073321; IEA; ISO
- Casp3 (caspase 3): involved in, IDA PMID:21716255; ISO; IEA
- Casp8 (caspase 8): acts upstream of or within, IDA PMID:9654089; IMP PMID:9654089 | involved in, IMP PMID:24813849; IMP PMID:24813850
- Ccn1 (cellular communication network factor 1): acts upstream of or within, IGI with UniProtKB:O60906 PMID:19364818; IGI with UniProtKB:P05556 PMID:19364818; IGI with UniProtKB:P23229 PMID:19364818; IGI with UniProtKB:P48023 PMID:19364818
- Clu (clusterin): involved in, IDA PMID:12551933; ISS; ISO
- Cradd (CASP2 and RIPK1 domain containing adaptor with death domain): involved in, NAS PMID:15073321; IEA; ISO
- Csrnp3 (cysteine-serine-rich nuclear protein 3): involved in, IDA PMID:18291095
- Cyp1b1 (cytochrome P450, family 1, subfamily b, polypeptide 1): involved in, IMP PMID:23568032
- Dab2ip (disabled 2 interacting protein): involved in, IMP PMID:19903888; IEA; ISO
- Dapk1 (death associated protein kinase 1): involved in, IBA; IEA; ISO
- Dapk3 (death-associated protein kinase 3): involved in, IBA; ISO; IEA
- Ddx19a (DEAD box helicase 19a): involved in, IEA
- Ddx20 (DEAD box helicase 20): acts upstream of or within, ISO | involved in, IMP PMID:16153597; IEA
- Degs1 (delta 4-desaturase, sphingolipid 1): acts upstream of or within, IMP PMID:22984457
- Dffa (DNA fragmentation factor, alpha subunit): acts upstream of or within, IMP PMID:14663139
- Diablo (diablo, IAP-binding mitochondrial protein): involved in, IMP (has input UniProtKB:P98170) PMID:11604410; TAS PMID:18309324; IEA
- Dkkl1 (dickkopf-like 1): involved in, IMP PMID:18818293
- Dusp6 (dual specificity phosphatase 6): involved in, IBA; IEA; ISO
- Eef1a2 (eukaryotic translation elongation factor 1 alpha 2): acts upstream of or within, IDA PMID:11724805
- Eef1e1 (eukaryotic translation elongation factor 1 epsilon 1): involved in, IMP PMID:15680327
- Efhc1 (EF-hand domain (C-terminal) containing 1): involved in, NAS PMID:15258581
- Eif5a (eukaryotic translation initiation factor 5A): acts upstream of or within, IDA PMID:12894223
- Endog (endonuclease G): acts upstream of or within, IMP PMID:14663139 | involved in, TAS PMID:18309324
- Erbb4 (erb-b2 receptor tyrosine kinase 4): acts upstream of or within, IDA PMID:20943952
- Fam162a (family with sequence similarity 162, member A): involved in, IDA PMID:17316997; IEA; ISO
- Fasl (Fas ligand): acts upstream of or within, ISO; ISO PMID:14749367 | involved in, ISO
- Foxl2 (forkhead box L2): acts upstream of or within, ISO | involved in, ISS; IEA; ISO
- Gramd4 (GRAM domain containing 4): involved in, IBA; IEA; ISO
- Grin1 (glutamate receptor, ionotropic, NMDA1 (zeta 1)): acts upstream of or within, IGI with Tex261 PMID:17803966; IGI with Grin2a PMID:17803966
- Grin2a (glutamate receptor, ionotropic, NMDA2A (epsilon 1)): acts upstream of or within, IGI with Tex261 PMID:17803966; IGI with Grin1 PMID:17803966
- Gsdma3 (gasdermin A3): acts upstream of or within, IMP (occurs in coat hair follicle) PMID:21805153
- Hmox1 (heme oxygenase 1): acts upstream of or within, IMP (part of cellular response to cisplatin; occurs in epithelial cell of proximal tubule; positively regulates apoptotic process) PMID:20705711
- Hrk (harakiri, BCL2 interacting protein (contains only BH3 domain)): involved in, ISS; IBA; IEA; ISO
- Hspa9 (heat shock protein family A (Hsp70) member 9): acts upstream of or within, ISO | involved in, ISO
- Htra2 (HtrA serine peptidase 2): involved in, IMP (has input UniProtKB:P98170) PMID:11604410; IBA; ISO; IEA
- Ido1 (indoleamine 2,3-dioxygenase 1): acts upstream of or within, IMP (occurs in metanephros) PMID:18480171
- Il24 (interleukin 24): acts upstream of or within, IDA PMID:18708357
- Ing4 (inhibitor of growth family, member 4): involved in, IDA PMID:11888890; IBA
- Inpp5d (inositol polyphosphate-5-phosphatase D): acts upstream of or within, IMP PMID:12161749
- Itpr1 (inositol 1,4,5-trisphosphate receptor 1): involved in, IDA PMID:29907098; ISO
- Jmy (junction-mediating and regulatory protein): involved in, IDA PMID:10518217; IBA
- Klf11 (Kruppel-like transcription factor 11): acts upstream of, ISO
- Lrp6 (low density lipoprotein receptor-related protein 6): acts upstream of or within, IMP (occurs in frontal process ectoderm) PMID:19700620; IMP (occurs in latero-nasal process ectoderm) PMID:19700620; IMP (occurs in medial-nasal process ectoderm) PMID:19700620
- Map3k10 (mitogen-activated protein kinase kinase kinase 10): involved in, IBA; ISO; IEA
- Map3k5 (mitogen-activated protein kinase kinase kinase 5): involved in, IDA PMID:18948261; IEA; ISO
- Mcl1 (myeloid cell leukemia sequence 1): involved in, NAS PMID:18589438; IEA; ISO
- Mcu (mitochondrial calcium uniporter): involved in, IDA PMID:29907098
- Melk (maternal embryonic leucine zipper kinase): involved in, IDA PMID:18948261
- Men1 (multiple endocrine neoplasia 1): acts upstream of or within, IDA (positively regulates apoptotic process) PMID:14688275; IGI with Bak1 (positively regulates apoptotic process) PMID:14688275; IGI with Bax (positively regulates apoptotic process) PMID:14688275
- Mmp9 (matrix metallopeptidase 9): acts upstream of or within, IMP (occurs in metatarsal bone; positively regulates apoptotic process) PMID:15800063
- Mtch1 (mitochondrial carrier 1): involved in, ISS; IBA; IEA
- Mtch2 (mitochondrial carrier 2): involved in, IMP PMID:15899861; IBA
- Muc2 (mucin 2): acts upstream of or within, IMP PMID:11872843
- Ncoa1 (nuclear receptor coactivator 1): involved in, IMP PMID:16723356
- Neurod1 (neurogenic differentiation 1): involved in, IDA PMID:9512516
- Nf1 (neurofibromin 1): acts upstream of or within, IGI with Kitl (occurs in bone marrow; positively regulates apoptotic process) PMID:15039234; IGI with Pik3r1 (occurs in bone marrow; positively regulates apoptotic process) PMID:15039234; IGI with Fasl (occurs in bone marrow; positively regulates apoptotic process) PMID:15039234; IMP (occurs in central nervous system; positively regulates apoptotic process) PMID:15944386; 2 more
- Nfatc4 (nuclear factor of activated T cells, cytoplasmic, calcineurin dependent 4): acts upstream of or within, IMP (occurs in cochlear nucleus; positively regulates apoptotic process) PMID:18354019
- Notch1 (notch 1): acts upstream of or within, IDA (occurs in telencephalon; positively regulates apoptotic process) PMID:15081359; IGI with Notch2 (occurs in hand) PMID:16169548; IGI with Notch2 (occurs in foot) PMID:16169548
- Notch2 (notch 2): acts upstream of or within, IGI with Notch1 (occurs in hand) PMID:16169548; IGI with Notch1 (occurs in foot) PMID:16169548
- Nr4a1 (nuclear receptor subfamily 4, group A, member 1): acts upstream of or within, IDA PMID:14657025
- Ntrk3 (neurotrophic tyrosine kinase, receptor, type 3): acts upstream of or within, IDA PMID:23954828
- Nupr1 (nuclear protein transcription regulator 1): acts upstream of or within, IMP (positively regulates apoptotic process) PMID:11896600
- P2rx7 (purinergic receptor P2X, ligand-gated ion channel, 7): acts upstream of or within, IMP (positively regulates apoptotic process) PMID:16325464; IMP (occurs in metanephros) PMID:16969386
- Pdcd1 (programmed cell death 1): acts upstream of or within, IMP (occurs in regulatory T cell; positively regulates apoptotic process) PMID:23636058
- Phlda1 (pleckstrin homology like domain, family A, member 1): involved in, IEA; IBA; ISO
- Phlda2 (pleckstrin homology like domain, family A, member 2): involved in, IEA
- Phlda3 (pleckstrin homology like domain, family A, member 3): involved in, IEA; ISS; IBA; ISO
- Pidd1 (p53 induced death domain protein 1): involved in, NAS PMID:15073321
- Plekhn1 (pleckstrin homology domain containing N1): involved in, IEA; ISS; IBA; ISO
- Plscr1 (phospholipid scramblase 1): acts upstream of or within, IGI with Plac8 PMID:16611984
- Pmaip1 (phorbol-12-myristate-13-acetate-induced protein 1): acts upstream of or within, IMP (positively regulates apoptotic process) PMID:14500851 | involved in, NAS PMID:18589438; IEA; ISO
- Pou4f1 (POU domain, class 4, transcription factor 1): acts upstream of or within, IGI with Hipk2 (positively regulates apoptotic process) PMID:15492043
- Prkdc (protein kinase, DNA activated, catalytic polypeptide): acts upstream of or within, IMP (occurs in testis) PMID:17145779
- Psen1 (presenilin 1): acts upstream of or within, IGI with Psen2 (occurs in hand) PMID:16169548; IGI with Psen2 (occurs in foot) PMID:16169548
- Psen2 (presenilin 2): acts upstream of or within, IGI with Psen1 (occurs in hand) PMID:16169548; IGI with Psen1 (occurs in foot) PMID:16169548
- Pxt1 (peroxisomal, testis specific 1): acts upstream of or within, IGI with Bag6 PMID:21460186
- Rarb (retinoic acid receptor, beta): acts upstream of or within, IGI with Rarg (occurs in perioptic mesenchyme; positively regulates apoptotic process) PMID:16207763
- Rarg (retinoic acid receptor, gamma): acts upstream of or within, IGI with Rarb (occurs in perioptic mesenchyme; positively regulates apoptotic process) PMID:16207763
- Rassf2 (Ras association (RalGDS/AF-6) domain family member 2): acts upstream of or within, ISO PMID:19962960
- Rassf6 (Ras association (RalGDS/AF-6) domain family member 6): acts upstream of or within, IDA PMID:17404571
- Rbck1 (RanBP-type and C3HC4-type zinc finger containing 1): involved in, IMP PMID:19136968
- Rhob (ras homolog family member B): involved in, IDA PMID:11353846; ISS; IEA; ISO
- Ripk2 (receptor (TNFRSF)-interacting serine-threonine kinase 2): acts upstream of or within, IDA PMID:14663141 | involved in, IEA
- Sav1 (salvador family WW domain containing 1): acts upstream of or within, IMP (occurs in skin; positively regulates apoptotic process) PMID:18369314 | involved in, IBA
- Sirt1 (sirtuin 1): involved in, IMP PMID:20167603; ISS; IEA; ISO
- Smpd1 (sphingomyelin phosphodiesterase 1, acid lysosomal): involved in, IMP PMID:8706124; ISO; IEA
- Sp110 (Sp110 nuclear body protein): acts upstream of or within, IDA PMID:15815631
- Sphk2 (sphingosine kinase 2): involved in, IDA PMID:16118219; IBA; IEA; ISO
- Spink2 (serine peptidase inhibitor, Kazal type 2): acts upstream of or within, IDA PMID:24699552
- Stat1 (signal transducer and activator of transcription 1): acts upstream of or within positive effect, IMP PMID:10692450
- Stk3 (serine/threonine kinase 3): acts upstream of or within, IGI with Stk4 (occurs in hypertrophic cartilage zone; positively regulates apoptotic process) PMID:20080598 | involved in, ISS; IBA
- Stk4 (serine/threonine kinase 4): acts upstream of or within, IGI with Stk3 (occurs in liver; positively regulates apoptotic process) PMID:20080598; IGI with Stk3 (occurs in hypertrophic cartilage zone; positively regulates apoptotic process) PMID:20080598 | involved in, IBA; IEA; ISO
- Syce3 (synaptonemal complex central element protein 3): acts upstream of or within, IDA (occurs in testis; positively regulates apoptotic process) PMID:20407872
- Tcf7l2 (transcription factor 7 like 2, T cell specific, HMG box): acts upstream of or within, IMP (occurs in Rathke's pouch) PMID:17919533
- Tex261 (testis expressed gene 261): acts upstream of or within, IGI with Grin1 PMID:17803966; IGI with Grin2a PMID:17803966
- Tfpt (TCF3 (E2A) fusion partner): involved in, IBA; ISO
- Tgfb3 (transforming growth factor, beta 3): acts upstream of or within, IMP (occurs in palatal shelf) PMID:16806156 | involved in, ISO
- Tgfbr1 (transforming growth factor, beta receptor I): involved in, IDA (occurs in myocardium) PMID:24835278
- Tgm2 (transglutaminase 2, C polypeptide): involved in, ISS; IBA; ISO; IEA
- Tnfrsf1a (tumor necrosis factor receptor superfamily, member 1a): involved in, IEA
- Trim35 (tripartite motif-containing 35): acts upstream of or within, IDA (positively regulates apoptotic process) PMID:12692137 | involved in, IBA; ISO
- Trp53 (transformation related protein 53): acts upstream of or within, IGI with Bdkrb2 (occurs in metanephros) PMID:16571598; IGI with Bax (occurs in metanephros) PMID:16571598; IMP (occurs in stomach epithelium) PMID:17068116; IGI with Bax PMID:9024662 | involved in, ISS; ISO; IEA
- Trp53inp1 (transformation related protein 53 inducible nuclear protein 1): acts upstream of or within, IDA PMID:11557757
- Tsc22d1 (TSC22 domain family, member 1): involved in, ISS; ISO | acts upstream of or within, IDA PMID:19745830
- Uaca (uveal autoantigen with coiled-coil domains and ankyrin repeats): acts upstream of or within, IMP (occurs in preputial gland of male) PMID:14961764; IDA PMID:15271982
- Ubd (ubiquitin D): involved in, IMP PMID:11445583; IEP PMID:16782901; IBA; IEA; 1 more
- Unc5c (unc-5 netrin receptor C): acts upstream of or within, IMP (occurs in seminiferous tubule; positively regulates apoptotic process) PMID:18077458
- Usp27x (ubiquitin specific peptidase 27, X chromosome): involved in, IDA PMID:27013495
- Wnt11 (WNT family member 11): acts upstream of or within, IMP (occurs in palatal shelf; positively regulates apoptotic process) PMID:18191119
- Wnt3a (WNT family member 3A): acts upstream of or within, IDA (positively regulates cysteine-type endopeptidase activity) PMID:17251350
- Zbp1 (Z-DNA binding protein 1): involved in, IDA PMID:27746097; IMP PMID:27917412; IDA PMID:28607035; IDA PMID:32200799; 3 more
- Zbtb16 (zinc finger and BTB domain containing 16): acts upstream of or within, IMP (occurs in hand) PMID:10835630
- Zfp346 (zinc finger protein 346): acts upstream of or within, IMP PMID:10488071
- Zfp819 (zinc finger protein 819): acts upstream of or within, IDA PMID:25827285

Genes annotated directly: involved in, ISS; IEA; ISO (30):
Adamtsl4, Ahcyl1, Atg7, Calhm2, Ccar2, Clip3, Ctnnb1, Dcun1d3, Dnaja1, Ect2, F2r, Foxo1, Gzma, Map3k20, Mllt11, Net1, Neurl1a, Oma1, Pip5kl1, Ppid, Prr7, Rack1, Rbm5, Ripk1, Rnf122,
Rps6ka2, Rrp1b, Rybp, Scrib, Utp11

Genes annotated directly: involved in, IEA; ISO (44):
Ube2z Sfrp4 Ctsd Spdef Pycard Slit2 Gadd45a Foxa1 Sfrp2 Gadd45b Zfp622 Fadd Ptpa Hoxa5 Slc27a4 Tnfrsf12a 4930453N24Rik Pdcd5 Sfrp1 Atf6 Scin Nlrc4 Tctn3 Stpg1 Lgals1
Apaf1 Irf5 Top2a Ankrd1 Foxo3 Atm Ercc3 Wnt10b Ctnnbl1 Sox4 Emilin2 E2f1 Bcl6 Lgals2 Cideb Hmgb1 Moap1 Pdcd6 Arl6ip5

Genes annotated directly: involved in, ISO; IEA (31):
Irf8, Prkn, Txnip, S100b, Katnb1, Hpgd, Jun, Tspo, Epha7, Tbx20, Prkcd, Dusp1, Map3k9, Jak2, Creb1, Ntsr1, Tgfb1, Lcn2, Htt, Tnfsf10, Slc9a1, Casp9, Lta, Mmp2, Igf2r,
Tgfb2, Eif2b5, Ngfr, Cdk19, Lpar1, Nod1

Genes annotated directly: involved in, IBA (13):
Dapk2, Lats1, Tnfrsf10b, Bcl2a1a, Tnfrsf22, Mapk8, Htra4, Bcl2, Bcl2a1d, Bik, Bcl2l2, Htra1, Lats2

Genes annotated directly: involved in, ISO (97):
- Ace (angiotensin I converting enzyme)
- Adam10 (a disintegrin and metallopeptidase domain 10)
- Adam17 (a disintegrin and metallopeptidase domain 17)
- Adcy10 (adenylate cyclase 10)
- Adm (adrenomedullin)
- Adrb1 (adrenergic receptor, beta 1)
- Adrb2 (adrenergic receptor, beta 2)
- Ager (advanced glycosylation end product-specific receptor)
- Ahr (aryl-hydrocarbon receptor)
- Akt1 (Akt serine/threonine kinase 1)
- Anxa1 (annexin A1)
- Anxa5 (annexin A5)
- C6 (complement component 6)
- Capn10 (calpain 10)
- Casp7 (caspase 7)
- Cdk4 (cyclin dependent kinase 4)
- Cnr1 (cannabinoid receptor 1)
- Ctla4 (cytotoxic T-lymphocyte-associated protein 4)
- Ctrb1 (chymotrypsinogen B1)
- Daxx (Fas death domain-associated protein)
- Ddit3 (DNA-damage inducible transcript 3)
- Dhodh (dihydroorotate dehydrogenase)
- Dnaja3 (DnaJ heat shock protein family (Hsp40) member A3)
- Egln1 (egl-9 family hypoxia-inducible factor 1)
- Eif2ak2 (eukaryotic translation initiation factor 2-alpha kinase 2)
- Esr2 (estrogen receptor 2 (beta))
- Fank1 (fibronectin type 3 and ankyrin repeat domains 1)
- Fas (Fas cell surface death receptor)
- Folh1 (folate hydrolase 1)
- Fosl1 (fos-like antigen 1)
- Fto (FTO alpha-ketoglutarate dependent dioxygenase)
- Gadd45g (growth arrest and DNA-damage-inducible 45 gamma)
- Gal (galanin and GMAP prepropeptide)
- Gata6 (GATA binding protein 6)
- Gsk3b (glycogen synthase kinase 3 beta)
- Hif1a (hypoxia inducible factor 1, alpha subunit)
- Id3 (inhibitor of DNA binding 3)
- Ifng (interferon gamma)
- Il18 (interleukin 18)
- Il1b (interleukin 1 beta)
- Il6 (interleukin 6)
- Ip6k2 (inositol hexaphosphate kinase 2)
- Ireb2 (iron responsive element binding protein 2)
- Irf1 (interferon regulatory factor 1)
- Kcnma1 (potassium large conductance calcium-activated channel, subfamily M, alpha member 1)
- Klrk1 (killer cell lectin-like receptor subfamily K, member 1)
- Lzts2 (leucine zipper, putative tumor suppressor 2)
- Map2k4 (mitogen-activated protein kinase kinase 4)
- Map2k6 (mitogen-activated protein kinase kinase 6)
- Map3k1 (mitogen-activated protein kinase kinase kinase 1)
- Map3k11 (mitogen-activated protein kinase kinase kinase 11)
- Mapk9 (mitogen-activated protein kinase 9)
- Mst1 (macrophage stimulating 1 (hepatocyte growth factor-like))
- Msx2 (msh homeobox 2)
- Nell1 (NEL-like 1)
- Nfatc3 (nuclear factor of activated T cells, cytoplasmic, calcineurin dependent 3)
- Nos2 (nitric oxide synthase 2, inducible)
- Nos3 (nitric oxide synthase 3, endothelial cell)
- Nox4 (NADPH oxidase 4)
- Nsmaf (neutral sphingomyelinase (N-SMase) activation associated factor)
- Oga (O-GlcNAcase)
- Pawr (pro-apoptotic WT1 regulator)
- Pdcd2 (programmed cell death 2)
- Pde5a (phosphodiesterase 5A, cGMP-specific)
- Pdgfrb (platelet derived growth factor receptor, beta polypeptide)
- Pla2g4a (phospholipase A2, group IVA (cytosolic, calcium-dependent))
- Pparg (peroxisome proliferator activated receptor gamma)
- Ppp1r15a (protein phosphatase 1, regulatory subunit 15A)
- Prmt2 (protein arginine N-methyltransferase 2)
- Pten (phosphatase and tensin homolog)
- Ptgs2 (prostaglandin-endoperoxide synthase 2)
- Ptn (pleiotrophin)
- Ptprf (protein tyrosine phosphatase receptor type F)
- Rps6 (ribosomal protein S6)
- Rxra (retinoid X receptor alpha)
- Scp2 (sterol carrier protein 2, liver)
- Septin4 (septin 4)
- Siah1a (siah E3 ubiquitin protein ligase 1A)
- Siah1b (siah E3 ubiquitin protein ligase 1B)
- Slk (STE20-like kinase)
- Spry1 (sprouty RTK signaling antagonist 1)
- Src (src proto-oncogene, non-receptor tyrosine kinase)
- Steap3 (STEAP family member 3)
- Taf6 (TATA-box binding protein associated factor 6)
- Tfap4 (transcription factor AP4)
- Tlr4 (toll-like receptor 4)
- Tnfrsf8 (tumor necrosis factor receptor superfamily, member 8)
- Tomm22 (translocase of outer mitochondrial membrane 22)
- Tomm40 (translocase of outer mitochondrial membrane 40)
- Trp73 (transformation related protein 73)
- Trpm7 (transient receptor potential cation channel, subfamily M, member 7)
- Trpv1 (transient receptor potential cation channel, subfamily V, member 1)
- Txnrd1 (thioredoxin reductase 1)
- Unc13b (unc-13 homolog B)
- Usp7 (ubiquitin specific peptidase 7)
- Vdac1 (voltage-dependent anion channel 1)
- Zmat3 (zinc finger matrin type 3)

Genes annotated directly: involved in, ISS; ISO (19):
- Acin1
- Apbb1 (amyloid beta precursor protein binding family B member 1)
- Arhgef7 (Rho guanine nucleotide exchange factor)
- Bin1 (bridging integrator 1)
- C1qbp (complement component 1, q subcomponent binding protein)
- Cdkn2a (cyclin dependent kinase inhibitor 2A)
- Ddx3x (DEAD box helicase 3, X-linked)
- Gper1 (G protein-coupled estrogen receptor 1)
- Gpld1 (glycosylphosphatidylinositol specific phospholipase D1)
- Hrg (histidine-rich glycoprotein)
- Ifit2 (interferon-induced protein with tetratricopeptide repeats 2)
- Olfm1 (olfactomedin 1)
- Qrich1 (glutamine-rich 1)
- Rnps1 (RNA binding protein with serine rich domain 1)
- Sap18 (Sin3A-associated polypeptide 18)
- Tmc8 (transmembrane channel-like gene family 8)
- Tmem196 (transmembrane protein 196)
- Tnfaip8 (tumor necrosis factor, alpha-induced protein 8)
- Wt1 (WT1 transcription factor)

Genes annotated directly: involved in, ISS; ISO; IEA (4):
Bard1, Casp6, Igfbp3, Tnf

Genes annotated directly: acts upstream of or within, ISO (9):
- Acvr1c (activin A receptor, type IC)
- Bclaf1 (BCL2-associated transcription factor 1)
- Ccar1 (cell division cycle and apoptosis regulator 1)
- Fam72a (family with sequence similarity 72, member A)
- Frzb (frizzled-related protein)
- Ing5 (inhibitor of growth family, member 5)
- Itga6 (integrin alpha 6)
- Itgb1 (integrin beta 1 (fibronectin receptor beta))
- Smpd2 (sphingomyelin phosphodiesterase 2, neutral)

Genes annotated directly: involved in, ISS (4):
Muc20 Emilin1 Alox12 Fzd9

Complexes and other annotated entities (5):
- Caspase-3 complex: involved in, IDA PMID:19626005
- Caspase-2 complex: involved in, IDA PMID:12477715
- MCL1:PMAIP1 complex: involved in, NAS PMID:18589438
- Caspase-2 PIDDosome: involved in, NAS PMID:15073321
- EMILIN-1 complex: involved in, ISS

Further genes annotated to more specific terms (272):
Adam8, Adipoq, Adora2a, Agrn, Agt, Agtr2, Aimp2, Akap12, Ar, Arrb2, Ascl1, Atf2, Atf3, Atf4, Atp2a2, Bace1, Bag1, Bcap31, Bcl2l14, Bdnf, Becn1, Bmpr1b, Brms1, Btg1, Bub1,
Camk2a, Camk2b, Camk2d, Capn1, Capn2, Carm1, Casp12, Casp14, Casp4, Cav1, Ccl2, Ccl3, Ccl5, Ccn2, Ccr5, Cd160, Cd248, Cd24a, Cd274, Cd40, Cd40lg, Cd44, Cd47, Cdc34, Cdc34b,
Cdc42, Cdk5, Cdk5r1, Cers6, Cflar, Chek2, Col18a1, Cryba1, Ctnna1, Ctsc, Ctsh, Cul1, Cxcr2, Cxcr3, Cyct, Cyld, Dedd2, Dlc1, E2f3, Ecscr, Egr1, Ei24, Eif2ak3, Eif2s1, F3,
Faf1, Fap, Fbh1, Fbxo32, Fbxo9, Fbxw7, Fgfr3, Fis1, Flcn, Fndc1, Fnip1, G0s2, Gch1, Gm5849, Grik2, Grik5, Grk2, Grn, Grp, Gsdme, Gsk3a, Gsn, Hcar2, Hdac1, Hdac3,
Hdac4, Hmgcr, Hoxa13, Hsf1, Hspd1, Htr2a, Hyal2, Ifnb1, Il10, Il12a, Il12b, Il19, Il20ra, Inca1, Inhba, Inhbb, Isl1, Itga1, Itga4, Itm2c, Jak3, Knl1, Lck, Lep, Ltb,
Ltbr, Ltk, Lyn, Maged1, Mal, Map2k7, Mef2c, Mff, Mfn2, Msx1, Mtor, Musk, Myb, Mybbp1a, Mybl2, Myc, Nacc2, Ncf2, Nck1, Nck2, Ndufa13, Nfkbid, Nherf1, Nkx3-1, Nos1,
Nox1, Nqo1, Nqo2, Nr3c1, Nr4a3, Optn, Osm, Pak2, Pak3, Park7, Pcsk9, Pdcd10, Pdcd4, Pdcd7, Pdia3, Pea15a, Perp, Phb1, Pias4, Pik3cb, Pik3cd, Pin1, Pin1rt1, Pitx3, Pla2g1b,
Pla2r1, Plagl2, Plcg1, Pml, Pou4f2, Ppargc1a, Ppp1ca, Ppp2r1a, Ppp2r1b, Ppp2r2b, Prdm11, Prelid1, Prkci, Prkra, Prnp, Ptger2, Ptger3, Ptger4, Ptgis, Ptpn1, Ptpn2, Ptprc, Ptrh2, Rad9a, Rapgef2,
Rapsn, Rbm10, Rbx1, Ret, Rgcc, Rhoa, Ripk3, Rnf183, Rpl26, Rps3, Rps7, Runx3, S100a8, S100a9, Selplg, Serinc3, Sfpq, Sh3glb1, Siglec1, Sik1, Sirt2, Skil, Skp1, Smad4, Socs1,
Sod1, Sod2, Sort1, Sp1, Spop, Srpk2, Srpx, St8sia2, Stk17b, Stub1, Styxl1, Tfap2a, Tfap2b, Thbs1, Tia1, Tigar, Tle5, Tlr2, Tlr6, Tnfrsf1b, Tnfsf11, Tnfsf12, Tnfsf14, Tnfsf15, Tpd52l1,
Tradd, Traf2, Traf7, Trem1, Trim39, Trp53bp1, Trp53bp2, Trp63, Trps1, Ubb, Ube2m, Unc5b, Vdr, Vnn1, Wdr35, Wnt5a, Wwox, Xbp1, Zc3h12a, Zc3h8, Zfas1, Zswim2

GO term: positive regulation of apoptotic process
Any process that activates or increases the frequency, rate or extent of cell death by apoptotic process.
Identifier: GO:0043065
Synonyms: up regulation of apoptosis; up-regulation of apoptosis; upregulation of apoptosis
Parent terms: is a regulation of apoptotic process; is a positive regulation of programmed cell death
Regulates: positively regulates apoptotic process
Child terms with annotated genes: positive regulation of muscle cell apoptotic process (48); positive regulation of myeloid cell apoptotic process (9); positive regulation of glial cell apoptotic process (5); positive regulation of neuron apoptotic process (109); positive regulation of execution phase of apoptosis (22); positive regulation of epithelial cell apoptotic process (25); positive regulation of fat cell apoptotic process (1); positive regulation of apoptotic process involved in development (8); positive regulation of leukocyte apoptotic process (33); positive regulation of anoikis (7); positive regulation of fibroblast apoptotic process (8); positive regulation of endothelial cell apoptotic process (24); positive regulation of mesenchymal cell apoptotic process (4); positive regulation of apoptotic signaling pathway (179)
